Organism: Homo sapiens
Source: miEAA, miRTarBase mature

microRNAs (34):
hsa-miR-642a-5p, hsa-miR-4659b-3p, hsa-miR-211-5p, hsa-miR-629-3p, hsa-miR-4667-3p, hsa-miR-6809-3p, hsa-miR-6867-3p, hsa-miR-6892-3p, hsa-miR-4723-3p, hsa-miR-4287, hsa-miR-204-5p, hsa-miR-6833-3p, hsa-miR-6749-3p, hsa-miR-4768-5p, hsa-miR-6832-3p, hsa-miR-4691-5p, hsa-miR-7110-3p, hsa-miR-1304-3p, hsa-miR-6845-3p, hsa-miR-4713-5p, hsa-miR-3667-3p, hsa-miR-4469, hsa-miR-1470, hsa-miR-6817-3p, hsa-miR-3183,
hsa-miR-6875-3p, hsa-miR-7113-3p, hsa-miR-6741-3p, hsa-miR-4685-3p, hsa-miR-4659a-3p, hsa-miR-6769b-3p, hsa-miR-6792-3p, hsa-miR-6873-3p, hsa-miR-2276-5p

microRNA set: CDH8
